mmu-miR-669l-5p
Mus musculus, DIANA-TarBase v9

Targets supported by HITS-CLIP (758):
Ppm1m, Ube3a, Ncoa1, Vps35, Jarid2, Cdk4, Ube4b, Adam10, Mis12, Eif4e3, Ndufs4, Desi2, Fam8a1, Arid1b, Thumpd3, Plekha2, Zfyve1, Erbin, Xpo4, Zfx, Tet3, Slc4a7, Ddx19b, Map3k2, Aebp2,
Rbm39, Zftraf1, Impdh2, Tes, Brwd3, Snrpd3, Tbl2, Sdad1, Srp72, Wac, Huwe1, Prpf6, Phf11b, Ndrg2, Sass6, Rab5a, Sp3, Pkn2, Rtcb, Foxp1, Kpna1, Ipo7, Rcor1, Rnf111, Mxd1,
Chd2, Pip4k2a, Birc6, Rangap1, Hbp1, Cd82, Rasa1, Sh3glb1, Eprs1, Pde7a, Elf2, Rap1b, Stk3, Foxj3, Satb1, Pcna, Ndufs1, Zbtb33, Usp1, Gde1, Il6st, Pogz, Kdm4c, Csde1, Myo9a,
Zbtb41, Klhl20, Fbxo28, Cox10, Zfp763, Adprm, Actr1b, Unc93b1, Mims1, Zdhhc2, Cand1, Eif5b, Tspan5, Gpr171, Calcrl, Ubr4, Rnf145, Dcaf1, Tex15, Map2k7, Runx3, Pex7, Aldoc, Tmem39a, Sel1l,
Ptpn3, Ubap2, Calm2, Sall2, Arfgef1, Hdlbp, Vwa5a, Sap30, Itm2b, Dll1, Ncapd2, Ino80d, Tab2, Srrm2, G3bp1, Tnrc6a, Nsd2, Rtn2, Acot10, Ptprs, Ggnbp2, Dnajc2, Rhobtb1, Med26, Ppp4r3b,
Zfp281, Mon2, Cdc42, Pde4dip, Klhl5, Ranbp2, Nae1, Bptf, Dyrk1a, Hnrnpu, Hltf, Ranbp6, Dcaf17, Ppp2ca, Nr4a2, Kif4, Hivep1, Csnk1g1, Tm9sf2, Niban1, Mosmo, Mrpl44, Mlh1, Trrap, Akt3,
Rffl, Zbtb7b, Cnot9, Pnrc1, Snrpa1, Pomgnt1, Lbr, Cmah, Cap1, Spag9, Vps54, Piga, Hcfc1, Srsf1, Dph6, Parp1, Arid4a, Samhd1, Ubtd2, Pura, Psmd12, Map3k1, Eif2s3y, Gm20604, Mybl1,
Arid1a, Rnf222, Macf1, Etnk1, Slc16a3, 5730455P16Rik, Slc20a1, mt-Nd5, Ewsr1, Pcyt2, Zfp644, Sptbn1, Blm, Tnfsf8, Neurl1b, Lnx2, Ago3, Plcl2, Gtf2a2, Kdm2a, Dnmt3a, Lnpep, Rnf141, Pik3ap1, Cnot6l,
Mzt1, Tcf7l2, Wipi2, Ncoa2, Sik1, Idh2, Prelid3b, Srsf3, Csnk1g3, Tmed5, Diaph1, Ints6, Atxn1, Eps15, Nedd4, Wdr47, Zbtb1, Arhgap11a, Pnrc2, Sar1b, Maml2, Tasor2, Usp34, Ptpn5, Zfp869,
Nek7, Yeats4, Setd1b, Uty, Cdk16, Smu1, Ddx5, Pim1, Socs5, Eif4b, Ppp1r7, Stk39, Ccny, Cdin1, Zmym4, Klf13, Foxo1, Nom1, Baz1a, Ssr4, Rab6b, Kmt5a, Cyp4v3, Rel, Etf1,
Kif11, Snrnp200, Tiparp, Dynlt3, Pbrm1, Erc1, Serpine1, Rab9, U2surp, Kansl1, Zfp654, Coxfa4, Ubr1, Herc1, Mindy2, Pdik1l, Rsbn1l, Cd274, Psmb8, Vcpip1, Mbd2, Crot, Gtf2h1, Clint1, Acvr2a,
Cdc27, Arid5a, Mllt3, Smc4, Ccar2, Nbeal1, Atp11c, Zdhhc21, Atxn7l1, Tnks2, Eif2ak4, Dcakd, Pde11a, Phb2, Alg11, Cnot4, Wdr43, Brd4, Eif5a2, Egr3, Shprh, Ncaph, Sgpp1, Pafah1b3, Mast2,
Hmgcs1, Ptgr3, Hspa9, Zfp54, Mtx2, Dvl3, Cab39, Tnpo1, Ecd, Tent5a, Kif2a, Tut4, Stag2, Nrbp1, Pja2, Mastl, Ktn1, Pcnx3, Copb1, Hmgxb4, Top2b, Txndc5, Tpp2, Dgka, Prkdc,
Elavl1, Creb1, Asf1a, Trmt10a, Frs2, Nup160, Zzz3, Bag6, Apc, Cinp, Clasp2, Itsn2, Sacs, Usp28, Coq3, Chic2, Arl5b, Arl14ep, Picalm, Samtor, Dido1, Dcun1d3, Maea, Nlrc5, Slc25a27,
Ssr1, Jun, Dhx15, Patl1, Sp4, Zfand5, Mbnl1, Slc39a7, Lef1, Slmap, Xpnpep3, Phax, Nfatc1, Brca1, Fem1c, Fcho1, Cfap36, Fbxo11, Uqcc2, Hnrnpdl, Ttc39b, Ddx24, Cotl1, Ell2, Tars3,
Pum1, Prpf8, Mrpl37, Zdhhc18, Slc12a2, Pfkfb3, G3bp2, Limd2, Guf1, P2ry10, Mfsd6, Pcm1, 1600012H06Rik, Lactb2, Zfp36l2, Klf6, Ptpn22, Tubgcp5, Nsd3, Sod2, Agfg1, Mmadhc, Paip2, Abi1, Mapk1,
Sec11a, Ppp2r5e, Nfia, Ivns1abp, Nf1, Cmtm7, Capn7, Lpxn, Isca1, Scarb2, Ccdc71l, Zfp410, Prpf19, Gnas, Rhog, Iigp1, Melk, Slc39a10, Fbxw5, Pfkp, Rab5b, Nktr, Usp47, Lamc1, Cep128,
Junb, Pdcd6ip, Sipa1l1, Cnot1, Pml, Lin9, Bcor, Amfr, Rlf, Wdr91, Lcp2, Tcp1, Sik3, Gprasp2, Akap7, Hsp90b1, Flii, Rrm1, St3gal1, Hook1, Lyst, Fbxl3, Inpp5b, Rbm12b2, Memo1,
Msl2, Cnst, Foxo3, Ddb1, Cdc6, Prrc2a, Brsk2, Tanc1, Nsd1, Suco, Fbxo33, Fuca1, Hif1a, Braf, Yy1, Morc3, Tk2, Cip2a, Ctps2, Smurf1, Stxbp3, Herc3, Trp53inp1, Zhx2, Zmym2,
Ints2, Tmem69, Wdr45, Akap9, Rsu1, Ormdl1, Inpp4b, Rps3, Ogdh, Ubap2l, Tmem165, Rbbp4, Nek9, Mmd, Ccdc186, Iars2, Kmt2e, Socs7, B230219D22Rik, Dgcr2, Cdc42se2, Prps2, Il7r, Ssc4d, Emc2,
Vps35l, Dennd4b, Trmt5, Wipf1, Ndufb7, Tbc1d2b, Rasgrp1, Usp9x, Rbm27, Uhmk1, Ppig, St8sia1, Vkorc1l1, Ero1a, Rere, Acsl1, Dpp4, Arhgdib, Sdf4, Kmt2a, Kcnn4, Ap1s3, Rab14, Dipk2a, Tbl1xr1,
Nrip1, Zfp148, Tmem67, Kif3b, Larp4b, Pigk, Pcmtd1, Crebrf, Fam111a, Senp7, Dnaaf2, Selenot, Ncaph2, Sf3b1, Rif1, Riok1, Xab2, Kdm4b, Slc25a46, Dusp4, Stag1, Sfmbt2, Cyb5b, Cbl, Lmbr1l,
Slc25a12, Lxn, Klhl28, Map4k3, Racgap1, Zeb2, Eif4e, Zfp280b, Atp6v1a, Nol4l, Tsfm, Sucla2, Slc25a36, Stk26, Rnf19a, Bach2, Nufip2, Gpatch11, Hexb, Tdp2, Cltc, Dock10, Zfp871, Cep83, Ppp4r3a,
Phactr2, Dnajb4, Usp32, Tpm4, Spred1, Nampt, Sec24a, Kdm2b, Purb, Sbf1, Ctnnb1, Phtf1, Llgl1, Vav2, Ankrd17, Paip1, Hmmr, Rgs19, Mex3c, Pros1, Klhdc2, Lats1, Eif3c, Srrt, Matr3,
Bclaf1, Zbtb7a, Fndc3b, Dapp1, Cs, Klf9, Adamtsl4, Hook3, Armc8, Ngrn, Cd200, Tnik, Tmem106b, Atp2b1, Cdk13, Trak2, Lmln, Ccnt1, Adnp, Immt, Skil, Irak4, Aff3, Nemp2, Nipbl,
Cog3, Atox1, Prorp, Adora2b, Rttn, Blmh, Tomm70a, Ern1, Dnajc7, Uba1, Znrf2, Actr2, Thoc2, Gatad2b, Rabac1, Prrc2c, Socs2, Slain2, Ankib1, Nbr1, Poglut1, Supt7l, Rragc, Mob4, Dctn4,
Itgav, Cyb5d2, Pptc7, Spn, Epn1, Galk2, Zswim4, Eif3a, Esyt1, Setd5, Btaf1, Ark2n, Trim37, Tnrc6c, Ptprc, Myo10, Raly, Fbxo8, Kif1b, Sbno1, Rps6ka4, Nfe2l1, Cntrl, Taok1, Mettl5,
Bphl, Cenpk, Rnh1, Septin6, Sh2d2a, Trib1, Fam174a, Ctsb, Zmynd8, Map2k3, Ndc80, Ankhd1, Tyw5, Ckap5, Slc30a6, Rc3h2, Ptgfrn, Bnip3, Cog6, Stim2, Tmem128, St8sia4, Nup58, Lypla1, Slc2a3,
Lrpprc, Smyd5, mt-Nd1, Ahcyl1, Myc, Tiprl, Itgb7, Hps5, Mycbp2, Camk2g, Rab2a, Med21, Qser1, Cep57l1, Rab4b, Puf60, Taf4, Mrtfa, Gnl2, Ssr3, Elmod2, Trps1, Psmc3, Abi2, Rnf113a2,
Zc3hav1, Ndrg1, Seh1l, Pdk2, Tnfsf9, Psmb4, Nol11, Chrna6, Celf2, Shisa5, Rnasek, Gtf2i, Ogt, Dffb, Preb, Smim15, Cdk6, Top2a, Rbis, Dek, Spc24, Hspa4, Zfp516, Crtam, Med13l,
Cd96, Dnase1l3, Cct2, Ccser2, Luc7l, Hipk3, Obi1, Nrn1
